APOBEC3D (Homo sapiens): relations recorded in curated interaction databases

APOBEC3D interacts with ABT1 (BioGRID) [PMID 33961781]; AIP (BioGRID) [PMID 33961781]; ANGEL1 (IntAct/BioGRID) [PMID 28514442, 33961781]; APOBEC3B (BioGRID) [PMID 33961781]; APOBEC3C (BioGRID) [PMID 33961781]; APOBEC3F (IntAct/BioGRID) [PMID 28514442, 33961781]; ATXN2 (IntAct/BioGRID) [PMID 28514442, 33961781]; CASC3 (IntAct/BioGRID) [PMID 28514442, 33961781]; CGAS (BioGRID) [PMID 30471916]; CLK2 (IntAct/BioGRID) [PMID 28514442]; CLK3 (BioGRID) [PMID 33961781]; CTCF (BioGRID) [PMID 33961781]; DAP3 (BioGRID) [PMID 33961781]; DHX30 (BioGRID) [PMID 33961781]; DHX36 (BioGRID) [PMID 33961781]; DNAJB4 (IntAct/BioGRID) [PMID 28514442, 33961781]; DNAJB5 (IntAct/BioGRID) [PMID 28514442, 33961781]; DUSP11 (IntAct/BioGRID) [PMID 28514442, 33961781]; ELAVL2 (IntAct/BioGRID) [PMID 28514442, 33961781]; ERAL1 (BioGRID) [PMID 33961781]; FAM120A (IntAct/BioGRID) [PMID 28514442, 33961781]; FAM83H (IntAct/BioGRID) [PMID 28514442, 33961781]; FN1 (BioGRID) [PMID 19738201]; GADD45GIP1 (BioGRID) [PMID 33961781]; H2AC11 (BioGRID) [PMID 33961781].
APOBEC3D interacts with H2AC13 (BioGRID) [PMID 33961781]; H2AC15 (BioGRID) [PMID 33961781]; H2AC16 (BioGRID) [PMID 33961781]; H2AC17 (BioGRID) [PMID 33961781]; H2AC21 (BioGRID) [PMID 33961781]; HELZ (BioGRID) [PMID 33961781]; HELZ2 (IntAct/BioGRID) [PMID 28514442, 33961781]; HERC4 (IntAct/BioGRID) [PMID 28514442, 33961781]; HNRNPC (IntAct/BioGRID) [PMID 28514442, 33961781]; HNRNPL (IntAct/BioGRID) [PMID 28514442]; HNRNPR (IntAct/BioGRID) [PMID 28514442, 33961781]; HNRNPUL2 (IntAct/BioGRID) [PMID 28514442, 33961781]; IGF2BP2 (BioGRID) [PMID 33961781]; IGF2BP3 (IntAct/BioGRID) [PMID 28514442, 33961781]; IREB2 (BioGRID) [PMID 33961781]; JMJD4 (IntAct/BioGRID) [PMID 28514442, 33961781]; KIF23 (IntAct/BioGRID) [PMID 28514442, 33961781]; KRI1 (BioGRID) [PMID 33961781]; KRR1 (BioGRID) [PMID 33961781]; LARP1 (IntAct/BioGRID) [PMID 28514442, 33961781]; LARP1B (IntAct/BioGRID) [PMID 28514442, 33961781]; LARP4 (BioGRID) [PMID 33961781]; LARP4B (BioGRID) [PMID 33961781]; LYAR (BioGRID) [PMID 33961781]; MIGA1 (BioGRID) [PMID 33961781].
APOBEC3D interacts with MKRN1 (BioGRID) [PMID 33961781]; MKRN2 (IntAct/BioGRID) [PMID 28514442, 33961781]; MKRN4P (IntAct/BioGRID) [PMID 28514442, 33961781]; MOV10 (IntAct/BioGRID) [PMID 28514442, 33961781]; MRPL13 (BioGRID) [PMID 33961781]; MRPL15 (BioGRID) [PMID 33961781]; MRPL17 (BioGRID) [PMID 33961781]; MRPL2 (BioGRID) [PMID 33961781]; MRPL20 (BioGRID) [PMID 33961781]; MRPL24 (BioGRID) [PMID 33961781]; MRPL28 (BioGRID) [PMID 33961781]; MRPL3 (BioGRID) [PMID 33961781]; MRPL4 (BioGRID) [PMID 33961781]; MRPL41 (BioGRID) [PMID 33961781]; MRPL45 (IntAct/BioGRID) [PMID 28514442]; MRPL47 (BioGRID) [PMID 33961781]; MRPL9 (BioGRID) [PMID 33961781]; MRPS10 (BioGRID) [PMID 33961781]; MRPS11 (BioGRID) [PMID 33961781]; MRPS14 (BioGRID) [PMID 33961781]; MRPS16 (BioGRID) [PMID 33961781]; MRPS17 (BioGRID) [PMID 33961781]; MRPS18A (BioGRID) [PMID 33961781]; MRPS2 (BioGRID) [PMID 33961781]; MRPS21 (BioGRID) [PMID 33961781].
APOBEC3D interacts with MRPS24 (BioGRID) [PMID 33961781]; MRPS25 (BioGRID) [PMID 33961781]; MRPS26 (BioGRID) [PMID 33961781]; MRPS27 (BioGRID) [PMID 33961781]; MRPS31 (BioGRID) [PMID 33961781]; MRPS33 (BioGRID) [PMID 33961781]; MRPS34 (BioGRID) [PMID 33961781]; MRPS35 (BioGRID) [PMID 33961781]; MRPS5 (BioGRID) [PMID 33961781]; MRPS6 (BioGRID) [PMID 33961781]; MRPS7 (BioGRID) [PMID 33961781]; MRPS9 (BioGRID) [PMID 33961781]; NCBP1 (BioGRID) [PMID 33961781]; NCBP3 (BioGRID) [PMID 33961781]; NOP16 (BioGRID) [PMID 33961781]; NSA2 (BioGRID) [PMID 33961781]; OBSL1 (BioGRID) [PMID 31343991]; PABPC1 (BioGRID) [PMID 33961781]; PABPC4 (IntAct/BioGRID) [PMID 28514442]; PABPC5 (BioGRID) [PMID 33961781]; PATZ1 (IntAct/BioGRID) [PMID 28514442, 33961781]; PLCH1 (BioGRID) [PMID 33961781]; POLR3B (IntAct/BioGRID) [PMID 28514442]; PPHLN1 (IntAct/BioGRID) [PMID 28514442, 33961781]; PRKRA (BioGRID) [PMID 33961781].
APOBEC3D interacts with PTCD1 (IntAct/BioGRID) [PMID 28514442, 33961781]; PTCD3 (BioGRID) [PMID 33961781]; PUM1 (BioGRID) [PMID 33961781]; PUM2 (BioGRID) [PMID 33961781]; RALY (IntAct/BioGRID) [PMID 28514442, 33961781]; RBM19 (BioGRID) [PMID 33961781]; RBMS2 (BioGRID) [PMID 33961781]; RBMX (BioGRID) [PMID 33961781]; RBMXL1 (IntAct/BioGRID) [PMID 28514442, 33961781]; RPL26L1 (BioGRID) [PMID 33961781]; RPL31 (BioGRID) [PMID 33961781]; RPL36AL (BioGRID) [PMID 33961781]; RPS10 (BioGRID) [PMID 33961781]; RPS15 (BioGRID) [PMID 33961781]; RPS3 (BioGRID) [PMID 33961781]; SAFB (IntAct/BioGRID) [PMID 28514442]; SAFB2 (IntAct/BioGRID) [PMID 28514442, 33961781]; SF3B1 (BioGRID) [PMID 33961781]; SHFL (BioGRID) [PMID 33961781]; SIPA1L2 (IntAct/BioGRID) [PMID 28514442, 33961781]; SLTM (IntAct/BioGRID) [PMID 28514442, 33961781]; SNRPC (BioGRID) [PMID 33961781]; SRSF10 (IntAct/BioGRID) [PMID 28514442, 33961781]; SRSF6 (BioGRID) [PMID 33961781]; SRSF8 (IntAct/BioGRID) [PMID 28514442, 33961781].
APOBEC3D interacts with STAU2 (BioGRID) [PMID 33961781]; STRBP (IntAct/BioGRID) [PMID 28514442, 33961781]; SUGP2 (BioGRID) [PMID 33961781]; SYNCRIP (IntAct/BioGRID) [PMID 28514442, 33961781]; THAP12 (BioGRID) [PMID 33961781]; THRAP3 (IntAct/BioGRID) [PMID 28514442]; TRA2A (IntAct/BioGRID) [PMID 28514442, 33961781]; TRIM67 (BioGRID) [PMID 36215168]; TRUB2 (BioGRID) [PMID 33961781]; U2SURP (BioGRID) [PMID 33961781]; UPF1 (IntAct/BioGRID) [PMID 28514442, 33961781]; YARS2 (IntAct/BioGRID) [PMID 28514442, 33961781]; YBX1 (BioGRID) [PMID 33961781]; YBX3 (BioGRID) [PMID 33961781]; YTHDC1 (IntAct/BioGRID) [PMID 28514442, 33961781]; ZC3H11A (IntAct/BioGRID) [PMID 28514442, 33961781]; ZC3H3 (IntAct/BioGRID) [PMID 28514442, 33961781]; ZC3HAV1 (BioGRID) [PMID 33961781]; ZCCHC3 (IntAct/BioGRID) [PMID 28514442, 33961781]; ZFR (IntAct/BioGRID) [PMID 28514442, 33961781]; ZNF2 (BioGRID) [PMID 33961781]; ZNF318 (IntAct/BioGRID) [PMID 28514442, 33961781]; ZNF326 (IntAct/BioGRID) [PMID 28514442, 33961781]; ZNF574 (BioGRID) [PMID 33961781]; ZNF638 (IntAct/BioGRID) [PMID 28514442, 33961781].
APOBEC3D interacts with ZNF644 (IntAct/BioGRID) [PMID 28514442, 33961781].